Organism: Homo sapiens
Source: ChEA3 tissue library, innate immunity
Content: genes co-expressed with the factor in samples of this tissue

Co-expressed genes (300):
IL12RB2 TRAJ33 TRAJ42 ZNF730 GZMH TRAJ32 RP11-480G7.2 TRAJ3 TRAJ4 MSX2P1 CYP4Z2P MTND1P32 RP11-428G5.4 ATP6V0E1P3 RPL23AP92 MTND4LP22 OR2H4P RP1-197J16.1 MTND3P10 MTND2P2 ACTRT1 RP11-511B7.1 IGHV3-57 SPDYE14 MARK2P9
RP11-111F5.6 RP5-967N21.7 RP11-73E17.3 OMP RP11-81H14.4 MTND4LP14 SLC6A19 SFRP5 NF1P11 AF186192.5 AMELX COX6CP14 CD8B ZNF534 IGHV3OR16-8 KRTDAP RP11-812E19.9 TVP23BP1 TRAV5 RP11-815I9.5 CTD-2323K18.2 RPS4XP10 RPS20P4 MTCO3P43 MTND4P9
AK3P3 RPL7P61 RP11-90O23.1 OR1J1 NF1P6 RP11-874G11.1 SERPINA5 RPL9P2 OR2AG2 MTND4P26 ERVFRD-3 SNRPEP5 RP11-304C12.4 RP11-801G16.2 IGBP1P4 AC098614.1 AC073410.1 AC064850.4 MTND5P26 HMGN1P36 MTND2P32 RP11-101E5.7 BTBD6P1 BMS1P21 AC008850.3
PHACTR2P1 RP4-566D2.1 RP11-20L24.1 RPL17P26 CCDC197 IGHV3-71 RP11-123C21.1 MROH5 KRT18P63 IGFL3 ANTXRLP1 CD3D TRGV1 NPM1P30 PAIP1P1 SLC5A8 OR1R1 KLRA1P TRAJ22 HCG4 MTCO2P2 RPS7P4 PSMC1P9 OLIG3 RP11-681N23.1
AC010677.5 BUB1B-PAK6 RP11-16L9.1 ECEL1P2 PRF1 CH17-212P11.4 CXADRP3 TAFA1 RP11-744K17.8 ST13P2 RAB41 Z98941.1 FGFBP2 MYH8 LCK THEMIS GZMA KLRG1 FTH1P22 C1orf146 RP11-630I5.1 EMID1 IL2RB RP11-615J4.4 IGHV3-7
CD3G EIF4BP3 ANTXRL GOLGA8IP IGKV2-24 CD96 RP11-20I23.1 HMGB1P31 IGHV3-64 CATSPER3 CTC-457E21.5 MUC17 BTBD18 ICOS CD8A DCAF4L1 TRGV2 ACTG1P17 RP11-432B6.3 OR7E126P PORCN RP11-708L7.7 PSTK RRH ZNF565
LAX1 ATP5F1AP7 SLC39A5 CTA-313A17.3 GUSBP5 HNRNPA1P50 CARNS1 STXBP4 HASPIN ERVFRD-1 RPS14P4 PSPC1P1 HMGN2P17 ZNF257 SERPINB5 TOMM20P2 EXOG RP11-366M4.15 ITK BEND3 GZMM GLMN SPACA3 ANKRD18EP AL355480.3
ZNF69 YWHABP2 POLDIP3 ATP5MC2P3 LGALS14 NACA2 DRD2 NPM1P18 VPREB1 RP11-505K9.4 CYCSP52 IQUB SNX5P1 SUV39H1 HNRNPA1P42 MCTS2 DLK2 TRAV4 JAKMIP1 MCM2 RP1-190J20.2 ZFAND4 CTC-232H10.1 TBC1D19 CHTF18
SPOUT1 ZNF16 C1orf87 CD2 AL022397.1 SH2D2A TREML3P NPM1P21 CD247 GRK1 RP11-400K9.1 TMEM177 ITM2A ZNF34 RP11-493L12.6 TRAJ31 EHD3 EXOSC3P1 ZSCAN25 ZNF682 ATP2A1 CD3E CTD-2062A1.2 RPS4XP14 RPL21P28
ZNF184 DHX35 TRAC CDH12P2 MCM3 KRT18P57 PWP2 DIMT1 FCRL5 RBFA NLE1 RPS4XP11 ZNF174 CLDN6 EIF2D CTA-276O3.4 SLBP SH2D1A ASZ1 SYNE3 POLE2 POLR1B HNRNPA1P22 AC005154.7 RP11-327P2.7
SHOC1 TIGD7 HCG9P5 PLS1 DTD2 PRSS40A RP11-128B16.5 AF131216.1 ACAD10 ZNF441 SP4 CDCA7 ASB11 PNPLA5 LSG1 ZP2 NKG7 KIAA1614 NPM1P17 LY6G6E CENPH ANKMY1 IFT46 RPL7P15 UTP15
DPY19L2P1 AP000304.12 CTD-2623N2.3 ZNF815P CCND2 PRR4 RPS24P8 SUMO1P3 RPS19P3 AC213203.1 XCL2 C1orf141 RABL3 TRMT2A SLC43A1 GZMB GFM1 CYP21A1P ZAP70 BMS1 ZNF695 RP11-686D22.7 CHRNA2 NPRL2 TPM3P6

Transcription factor: EOMES (eomesodermin)
